Organism: Homo sapiens
Source: Harmonizome dataset PFOCR Pathway Figure Associations 2024
Set type: pathway
Association: protein-pathway associations extracted from figures in published literature
Measurement: association by literature curation

Genes (26):
- SQLE (squalene epoxidase)
- DGAT1 (diacylglycerol O-acyltransferase 1)
- HMGCR (3-hydroxy-3-methylglutaryl-CoA reductase)
- ABCG8 (ATP binding cassette subfamily G member 8)
- SOAT1 (sterol O-acyltransferase 1)
- APOA5 (apolipoprotein A5)
- ABCG5 (ATP binding cassette subfamily G member 5)
- FDFT1 (farnesyl-diphosphate farnesyltransferase 1)
- ACSS1 (acyl-CoA synthetase short chain family member 1)
- PLTP (phospholipid transfer protein)
- LPL (lipoprotein lipase)
- PDIA2 (protein disulfide isomerase family A member 2)
- LDLR (low density lipoprotein receptor)
- LCAT (lecithin-cholesterol acyltransferase)
- APOC1 (apolipoprotein C1)
- LRP1 (LDL receptor related protein 1)
- ABCA1 (ATP binding cassette subfamily A member 1)
- CETP (cholesteryl ester transfer protein)
- LIPC (lipase C, hepatic type)
- APOC3 (apolipoprotein C3)
- APOC2 (apolipoprotein C2)
- CYP7A1 (cytochrome P450 family 7 subfamily A member 1)
- MTTP (microsomal triglyceride transfer protein)
- APOB (apolipoprotein B)
- APOA4 (apolipoprotein A4)
- SCARB1 (scavenger receptor class B member 1)

Set: PMC11004819__F3
Pharmacogenomics-based systematic review of coronary artery disease based on personalized medicine procedure (Pathway Figure Optical Character Recognition, )
Study: PMC11004819
Link: https://pfocr.wikipathways.org/figures/PMC11004819__F3.html
